Organism: Homo sapiens
Source: Enrichr library Rummagene signatures
Set type: gene sets mined from supplementary tables of open-access papers
Resource: https://rummagene.com/

Labelled up (442):
A2M, ABCA1, ABCA4, ABCA8, ABCB4, ABCB9, ABCG2, ABL2, ABTB2, ACE, ACSM2A, ACSM2B, ADAM22, ADAM28, ADAMTS19, ADRA1D, AGAP3, AHRR, ALDH1A1, ALOX5AP, ANKH, ANKRD11, ANKRD12, AP1S2, APCDD1,
APOD, APOO, ARHGAP25, ARMCX4, ASAH1, ATRNL1, AUTS2, AXIN2, BACE2, BANK1, BMF, BORCS7, BPGM, BRI3, BST1, BZW2, C3AR1, CA2, CA8, CABLES1, CACNB4, CAMK2N1, CASP4, CASP5, CASZ1,
CAVIN2, CCDC178, CCDC184, CCL2, CCL8, CCNI, CCNY, CD200, CD34, CD53, CD69, CDH2, CDKN2A, CDRT4, CEACAM1, CEACAM5, CEACAM6, CEACAM7, CELF2, CHD3, CHKA, CHN2, CHRFAM7A, CHRNA7, CITED4,
CLGN, CLIC5, CMTM8, CNTNAP2, CNTNAP3, CNTNAP3B, CNTNAP3C, COA8, COL15A1, COL3A1, COL4A4, COL7A1, COLEC10, CPNE5, CPVL, CRMP1, CSF1, CSK, CSMD1, CSRNP3, CSRP2, CTHRC1, CTIF, CTNNA2, CTSG,
CTTNBP2, CTXN3, CUBN, CX3CL1, CXCL10, CXCL11, CYB561, CYB5A, CYP1A1, CYP1B1, CYP3A43, CYP3A5, CYTH1, DCC, DCLK2, DDC, DDIT4, DENND2B, DKK2, DNASE1, DOK6, DPEP1, DTX4, DYNLT5, DYRK1A,
EBF1, EFNB1, EGFL8, ELAVL2, EMCN, ENC1, ENG, ENTREP2, EPHA4, EPHX1, EVL, FABP5, FABP5P3, FAM124B, FAM81B, FAT1, FCER1G, FGF13, FGF2, FHL1, FHOD3, FLVCR2, FOXA2, FOXC1, FRZB,
GABARAPL2, GALNT18, GATA2, GDF15, GFRAL, GGT5, GIMAP5, GKN2, GNG2, GPM6A, GPR143, GRAMD2B, GRAP, GRAPL, GRID2, GRIK4, GRK5, GRPEL2, GSG1L, GTF2IRD2, GTF2IRD2B, GUCY1A1, GZMA, H2BC5, HAP1,
HDAC9, HES1, HLA-DMB, HMCN1, HOMER3, HOOK1, HOXA11, HOXD8, HOXD9, HP, HPGD, HPR, HS3ST1, HSBP1L1, ICAM1, ID3, IFI44, IFI44L, IGF1, IGFBP3, IGFBP4, IL17RD, IL1A, ILDR2, ILRUN,
INHBA, INPP5A, INSM2, INSR, IRF2BP2, ISL1, ITGA11, ITM2A, ITPKA, JAG2, JAM2, KCNMB3, KCTD13, KDM6B, KIF1A, KIF21A, KLF12, KLHDC8A, KLHL14, LAYN, LDLRAD4, LEF1, LFNG, LGALS9, LGALS9B,
LGALS9C, LIMS2, LINGO2, LMBR1, LMX1B, LPAR6, LPL, LRMDA, LRRC36, LSR, LTB, LY96, MAB21L1, MALT1, MAN1A1, MAP3K9, MATN3, MEX3A, MFNG, MKNK2, MLF1, MMD, MMP28, MOB3B, MPP7,
MPRIP, MSMP, MT-ND1, MT-ND2, MYLK2, MYO1B, MYO1D, MYO5B, MYRIP, NAV2, NCALD, NDNF, NFATC2, NFKBIA, NHS, NHSL2, NID2, NLRP14, NOSTRIN, NOX4, NPC2, NR2F2, NRARP, NREP, NT5DC2,
NTF3, NTN4, NUDT10, NUDT11, NUDT14, NXN, NXPH3, OCIAD2, OLFML2A, ONECUT2, OPRK1, OR2I1, PABPC1, PABPC3, PCDH19, PCDHA2, PCNX2, PCSK1, PCSK2, PDE10A, PDE1A, PDRG1, PIK3R6, PIP5KL1, PKD1L1,
PKP4, PLLP, PLPP2, PON3, PPM1H, PPM1L, PRR29, PRRX1, PRTG, PRXL2A, PSG1, PSG3, PSG4, PSG6, PSG7, PSG8, PSG9, PWWP3B, QKI, QPCT, RAB3C, RAPGEF4, RASL10B, RBP1, REEP1,
RELL1, RGCC, RGS10, RGS16, RHOB, RIPK4, RNASE6, RND1, RND3, ROBO2, ROR1, ROR2, RPL12, RPL13A, RPL23, RPP25, RPS6, RRAGB, RRAGC, RRAGD, SALL1, SALL4, SAMD12, SAT1, SCN3A,
SCUBE1, SELE, SERPINB3, SERPINB4, SESN3, SHC2, SHISA2, SHROOM1, SKAP1, SLC12A2, SLC16A14, SLC16A6, SLC18A1, SLC2A1, SLC3A2, SLC6A8, SLCO2B1, SMOC1, SMPD1, SMPX, SNN, SNTB1, SNX3, SOCS2, SOX11,
SOX4, SOX6, SPAG6, SPARCL1, SPRY4, SPTA1, SRPX2, STARD9, STK32B, STXBP5, SV2B, SYN2, SYNPR, TAFA1, TBC1D4, TBXAS1, TCF3, TCF7, TCIM, TCN2, TDRP, TEAD1, TENM2, TET3, TG,
TLL1, TLR4, TMEFF2, TMEM140, TMEM144, TMEM255B, TMEM37, TNFRSF11A, TNFRSF11B, TNFRSF4, TNFSF18, TOX3, TRAF3IP2, TRPC6, TRPS1, TSPAN13, TTC29, TTL, TXNIP, UBD, UBE2E2, UBE2E3, UBXN10, VIT, VNN1,
VSIG1, VWA5B2, VWF, WASF2, WDR86, WSB2, XIRP2, YJEFN3, ZAP70, ZFP36L2, ZIC3, ZIC4, ZMAT4, ZNF436, ZNF462, ZNRF1, ZSWIM5

Set: PMC8664294-elife-70992-supp2.xlsx-D Venn-p3 CHIR Up
Study: PMC8664294
